hypocerebral ganglion
Drosophila melanogaster, Alliance of Genome Resources curated wild-type expression

Small ganglion of the stomatogastric nervous system. It is located between the two brain hemispheres. In the adult, it is part of the ring gland.

Identifier: FBbt:00005804
Parent terms: is a ganglion; part of stomatogastric nervous system
Child terms with annotated genes: embryonic/larval hypocerebral ganglion (11); adult hypocerebral ganglion (3); embryonic hypocerebral ganglion (7)

Genes expressed here (5):
- Ae2 (Anion exchanger 2): (adult stage, in situ reporter) PMID:24991960
- Sema1a (Semaphorin 1a): (adult stage, in situ reporter) PMID:24991960
- sNPF (short neuropeptide F precursor): (adult stage, immunohistochemistry) PMID:23760890; (adult stage, in situ reporter) PMID:19319573; 1 more
- sNPF-R (short neuropeptide F receptor): (adult stage, in situ reporter) PMID:23760890
- tara (taranis): (adult stage, in situ reporter) PMID:24991960

Further genes annotated to more specific terms (15):
ab, ATP7, CG17544, CG5849, ChAT, Delta, Dscam1, Ets65A, Gfrl, Gsc, heca, rau, Ret, SP1173, tup
